Organism: Saccharomyces cerevisiae
Source: YeastEnrichr library GO Cellular Component 2018
Set type: genes annotated to a Gene Ontology cellular component

Genes (30):
SME1 SMX3 PRP31 BRR2 PRP8 MAK31 SNU23 LIN1 SMX2 LSM5 PRP6 SNU66 LSM3 PRP3 SMD2 SMB1 PRP4 LSM6 SNU13 PRP18 SNU114 SPP381 LSM4 DIB1 SMD3
LSM7 LSM2 SMD1 PRP38 LSM8

Gene list: spliceosomal tri-snRNP complex (GO:0097526)
